Organism: Pseudomonas aeruginosa PAO1
Source: Gene Ontology annotations
Aspect: molecular function
Evidence codes: IEA electronic annotation

Genes annotated directly (1):
- hpcC: enables, IEA

GO term: 5-carboxymethyl-2-hydroxymuconic-semialdehyde dehydrogenase (NAD+) activity
Catalysis of the reaction: 2-hydroxy-5-carboxymethylmuconate semialdehyde + NAD+ + H2O = (2E,4Z)-5-hydroxypenta-2,4-diene-1,2,5-tricarboxylate + NADH + 2 H+.
Identifier: GO:0018480
Parent terms: is a aldehyde dehydrogenase (NAD+) activity
